Organism: Rattus norvegicus
Source: Gene Ontology annotations
Aspect: biological process
Evidence codes: IEA electronic annotation; ISO sequence orthology

Genes annotated directly: acts upstream of or within, ISO | involved in, IEA (4):
- Esrp1 (epithelial splicing regulatory protein 1)
- Esrp2 (epithelial splicing regulatory protein 2)
- Lama1 (laminin subunit alpha 1)
- Lama5 (laminin subunit alpha 5)

Genes annotated directly: acts upstream of or within, ISO (11):
- Bmp7 (bone morphogenetic protein 7)
- Dag1 (dystroglycan 1)
- Fgf10 (fibroblast growth factor 10)
- Fgf7 (fibroblast growth factor 7)
- Fgf8 (fibroblast growth factor 8)
- Fgfr1 (Fibroblast growth factor receptor 1)
- Fgfr2 (fibroblast growth factor receptor 2)
- Il6 (interleukin 6)
- Pdgfb (platelet derived growth factor subunit B)
- Shh (sonic hedgehog signaling molecule)
- Tgm2 (transglutaminase 2)

Further genes annotated to more specific terms (5):
Sema3a, Nrp1, Plxna1, Plxnd1, Sema3c

GO term: branching involved in salivary gland morphogenesis
The process in which the branching structure of the salivary gland is generated and organized.
Identifier: GO:0060445
Parent terms: is a morphogenesis of a branching epithelium; part of salivary gland morphogenesis
Child terms with annotated genes: dichotomous subdivision of terminal units involved in salivary gland branching (5); branch elongation involved in salivary gland morphogenesis (2)
